TWIST1 (Homo sapiens): relations recorded in curated interaction databases

TWIST1 interacts with ARRDC3 (IntAct) [PMID 19534813]; BCL6 (IntAct/BioGRID) [PMID 25402006]; BRAP (IntAct/BioGRID) [PMID 21983900]; BRD4 (IntAct/BioGRID) [PMID 24525235, 31311807]; BTRC (BioGRID) [PMID 23375009, 26905590, 28346424]; C1QBP (IntAct) [PMID 19534813]; CDK9 (IntAct) [PMID 24525235]; CETN1 (IntAct/BioGRID) [PMID 28514442, 33961781]; CHD3 (BioGRID) [PMID 22457607]; CHD4 (BioGRID) [PMID 20714342]; CLU (IntAct) [PMID 19534813]; CUL4A (BioGRID) [PMID 28779345]; CUL4B (BioGRID) [PMID 34026424]; DNMT3B (IntAct) [PMID 22056872]; ELSPBP1 (BioGRID) [PMID 20714342]; EP300 (BioGRID/HPRD) [PMID 10025406]; ETS2 (IntAct/BioGRID) [PMID 18598946]; G3BP2 (IntAct/DIP) [PMID 25893917]; GLI3 (HPRD) [PMID 12142027]; H4C1 (IntAct) [PMID 21983900, 24525235]; H4C11 (IntAct) [PMID 21983900, 24525235]; H4C12 (IntAct) [PMID 21983900, 24525235]; H4C13 (IntAct) [PMID 21983900, 24525235]; H4C14 (IntAct) [PMID 21983900, 24525235]; H4C15 (IntAct) [PMID 21983900, 24525235].
TWIST1 interacts with H4C16 (IntAct) [PMID 21983900, 24525235]; H4C2 (IntAct) [PMID 21983900, 24525235]; H4C3 (IntAct) [PMID 21983900, 24525235]; H4C4 (IntAct) [PMID 21983900, 24525235]; H4C5 (IntAct) [PMID 21983900, 24525235]; H4C6 (IntAct) [PMID 21983900, 24525235]; H4C8 (IntAct) [PMID 21983900, 24525235]; H4C9 (IntAct) [PMID 21983900, 24525235]; HDAC1 (IntAct) [PMID 21983900, 22056872]; HDAC2 (BioGRID) [PMID 20714342, 22457607]; HDAC3 (BioGRID) [PMID 21884981]; HDAC6 (BioGRID) [PMID 28779345]; HES6 (IntAct/BioGRID) [PMID 21983900]; HIF1A (BioGRID) [PMID 23623921]; HK2 (BioGRID) [PMID 34378321]; HOXA5 (BIND/BioGRID/HPRD) [PMID 15545268]; HTT (IntAct) [PMID 32814053]; IKBKB (BioGRID) [PMID 23375009]; KAT2B (IntAct/BioGRID/HPRD) [PMID 10025406, 18504427]; KAT5 (IntAct) [PMID 24525235]; KMT5A (IntAct/BioGRID) [PMID 21983900]; KPNA5 (BioGRID) [PMID 23375009]; KPNA7 (BioGRID) [PMID 23375009]; MAX (IntAct/BioGRID) [PMID 25609649]; MTA2 (IntAct/BioGRID) [PMID 20714342, 21983900, 22457607].
TWIST1 interacts with MUC1 (BioGRID) [PMID 31308076]; MYOD1 (HPRD) [PMID 9343420]; NEIL3 (IntAct/BioGRID) [PMID 25402006]; NFKB1 (IntAct/DIP) [PMID 25266422]; PAQR3 (BioGRID) [PMID 26905590]; PPIA (BioGRID) [PMID 34881782]; PPP2CA (IntAct/BioGRID) [PMID 21983900]; PTEN (BioGRID) [PMID 30631154]; RABGAP1 (IntAct) [PMID 20195357]; RAD23A (BioGRID) [PMID 31487504]; RBBP7 (BioGRID) [PMID 20714342]; RELA (IntAct/BioGRID/HPRD) [PMID 12553906, 21983900, 34881782]; RNF8 (BioGRID) [PMID 29748601]; SKP2 (BioGRID) [PMID 28346424]; SOX2 (BioGRID) [PMID 21532573]; SPOP (BioGRID) [PMID 36115849]; STAT3 (IntAct/BioGRID) [PMID 23623921, 25814554]; TCF12 (BioGRID) [PMID 33961781]; TCF3 (IntAct/BioGRID/HPRD) [PMID 10749989, 11248247, 20714342, 22354994, 33961781]; TCF4 (IntAct/BioGRID) [PMID 19534813, 25402006, 25609649, 28514442, 33961781]; TP53 (IntAct/BioGRID) [PMID 18504427, 22975381, 25402006]; TRIB3 (BioGRID) [PMID 31235507]; TRIM28 (BioGRID) [PMID 27412325]; TUBG1 (BioGRID) [PMID 28779345]; TWIST2 (BioGRID) [PMID 20714342].
TWIST1 interacts with USP17L2 (BioGRID) [PMID 29088851]; USP18 (BioGRID) [PMID 32368392]; USP4 (BioGRID) [PMID 32549341]; VIM (BioGRID) [PMID 28779345]; WDR5 (BioGRID) [PMID 21884981]; YY1 (IntAct/BioGRID) [PMID 25402006]; YY2 (IntAct/BioGRID) [PMID 25402006]; ZIC3 (IntAct/BioGRID) [PMID 25402006]; ZRANB1 (BioGRID) [PMID 29748601].
TWIST1 is in a complex with CHD4 (CORUM) [PMID 20714342]; HDAC2 (CORUM) [PMID 20714342]; MTA2 (CORUM) [PMID 20714342]; RBBP7 (CORUM) [PMID 20714342].